Gene list: neuron migration (GO:0001764)
Species: Drosophila melanogaster
Database: FlyEnrichr library GO Biological Process GeneRIF
Set type: genes linked to the term through PubMed papers that mention both

Genes (11):
Abl, AdamTS-A, bnl, btl, drpr, ena, fz2, Mmp1, Myc, Rac1, Tre1
